# Glycolysis in senescence

Organism: Homo sapiens
Source: Harmonizome dataset WikiPathways Pathways 2024
Set type: pathway
Association: protein-pathway associations from curated pathways
Measurement: association by literature curation

Genes (11):
RB1, PKM, G6PD, LDHA, PGK1, PRKAA1, HK1, ALDOC, TP53, ENO1, GAPDH

Link: https://www.wikipathways.org/pathways/WP5049.html
